GO term: sterol 14-demethylase activity
Species: Arabidopsis thaliana
Database: Gene Ontology annotations
Description: Catalysis of the reaction: a 14alpha-methyl steroid + 3 O2 + 3 reduced [NADPH-hemoprotein reductase] = a delta14 steroid + formate + 4 H+ + 4 H2O + 3 oxidized [NADPH-hemoprotein reductase].
Identifier: GO:0008398
Parent terms: is a oxidoreductase activity, acting on paired donors, with incorporation or reduction of molecular oxygen, reduced flavin or flavoprotein as one donor, and incorporation of one atom of oxygen; is a demethylase activity
Aspect: molecular function
Evidence codes: IEA electronic annotation; TAS traceable author statement

Genes annotated directly (1):
- CYP51G1 (CYTOCHROME P450 51G1): enables, TAS PMID:16169959; IEA
